# NCIH1395

Organism: Homo sapiens
Source: Harmonizome dataset CCLE Cell Line Gene CNV Profiles
Set type: cell line
Association: gene-cell line associations by copy number variation of gene across cell lines
Measurement: copy number variation by microarray

High copy number (864):
TM9SF4, RPS21, MIR1-1, ADAM15, MIR1-1HG, PKLR, HSPA12B, SHE, RUSC1, LOC100505666, CRMA, MIR4758, EFNA3, OTOR, EFNA4, HRH3, ADISSP, TP53TG3D, ADAR, RUSC1-AS1, IL6R, CHRNB2, CABLES2, UBE2Q1, MIR133A2,
DCST1, TASP1, SNRPB2, HCN3, RBBP8NL, FDPS, PTK2, ENTREP3, SCAMP3, CLK2, KHDRBS3, EFNA1, DPM3, SLC50A1, TFAP2C, OR5AR1, OR9G1, OR9G9, KRTCAP2, THBS3, MUC1, MIR92B, MTX1, TRIM46, OR9I1,
OR9Q1, OR5M11, OR8H1, OR5T1, GATA5, OR8J1, OR8K3, OR5M3, OR5M8, OR5M9, OR8U3, OR8U1, OR8K1, GOLGA6B, OR5M1, LCE4A, LCE1F, KPLCE, LCE2A, KPRP, LCE3A, LCE2D, LCE2B, LCE2C, OR5AP2,
LAMA5, OSBPL2, ADRM1, LCE1C, LCE3D, LCE1A, LCE1B, IVL, SMCP, LCE6A, PRR9, SPRR1A, SPRR1B, SPRR4, LELP1, LORICRIN, SPRR3, LCE3E, CRCT1, LCE5A, TPM3, CFAP141, MIR190B, UBAP2L, ATP8B2,
AQP10, SPRR2G, SPRR2C, S100A7, LTAP1, HAX1, FLG2, FLG, RORC, LINGO4, THEM4, THEM5, LOC100132111, C2CD4D, HRNR, TCHH, S100A11, S100A10, RPTN, TCHHL1, TUFT1, MIR554, DCST2, KCNN3, ZBTB7B,
FLAD1, SHC1, PBXIP1, PYGO2, CKS1B, LENEP, MIR4258, PMVK, CLVS1, TDRD10, OR9G4, OR5T3, FCGR1A, H3C13, H2BC20P, SF3B4, MTMR11, S100A13, S100A16, S100A14, S100A1, CHTOP, LCE1D, OTUD7B, MRPL9,
SNX27, CELF3, RIIAD1, OAZ3, TDRKH, PGLYRP4, PGLYRP3, OR4C11, OR5AK4P, S100A9, INTS3, SNAPIN, S100A7A, S100A5, NPR1, S100A6, ILF2, S100A7P3, CRNN, GATAD2B, SLC27A3, SPRR2A, SPRR2D, CRTC2, DENND4B,
RPS27, JTB, RAB13, SLC39A1, CREB3L4, SPRR2F, CGN, MACROD2, OR5L2, OR5D18, OR5L1, OR5D13, OR5D14, OR8U8, GABPB2, SEMA6C, TIPE2, C1orf56, MLLT11, CDC42SE1, GBA1, OR5T2, GBA1LP, HYDIN, CCN3,
SPRR2B, S100A4, S100A2, S100A3, SPRR2E, S100A12, NUP210L, S100A8, PSMB4, SELENBP1, POGZ, SCNM1, LYSMD1, TNFAIP8L2-SCNM1, SETDB1, H2AC21, H2BC21, H2AC20, VPS72, TMOD4, RFX5, PI4KB, PSMD4, ZNF687, PIP5K1A,
OR4S2, PLEKHO1, ANP32E, OR4P4, PRUNE1, MINDY1, BNIPL, CERS2, ANXA9, VPS45, FKBP5, SV2A, BOLA1, APH1A, CA14, C1orf54, CIART, PRPF3, OR5D16, PRKAB2, OR4C15, OR4C16, C4orf33, OR6Q1, ANAPC1P1,
MRPS21, HSPA4L, PLK4, SLC25A31, OR5AS1, OR5F1, OR7E5P, OR10AG1, OR5I1, TRIM51, OR5W2, CTSK, SAMD12, RPRD2, TARS2, ECM1, FALEC, CTSS, OR8H2, OR8I2, LCE1E, CTNND1, LOC728989, HORMAD1, MIR4257,
ADAMTSL4, MCL1, OR4F13P, TMX2-CTNND1, PGRMC2, LARP1B, ABHD18, RAB6A, GOLPH3L, ENSA, IGDCC3, PDCD7, UBAP1L, CLPX, KBTBD13, SPG21, ANKDD1A, CILP, HYDIN2, MTFMT, RASL12, SLC51B, FCHSD2, OR4C46, MFSD8,
ERVV-1, CLPB, ARNT, IGDCC4, PARP16, OR4A15, OR4A5, SNORD16, SNORD18B, SNORD18A, SNORD18C, RPL4, ERVV-2, RAB11A, MIR4511, UNC13C, LOC145837, TLE3, MIR629, LINC00593, ZKSCAN2, MIR5579, MIR708, JADE1, RPLP1,
KIF23, EWSAT1, SNAPC5, SCARNA14, DIS3L, TIPIN, OR4A16, TRIM48, TRIM51HP, MAP2K1, INTS14, MIR4311, SLC24A1, DENND4A, MIR4312, ANP32A-IT1, CORO2B, PAQR5, YPEL4, MIR130A, LCMT1-AS2, AQP8, LOC554206, LCMT1, SPESP1,
DPP8, OR5B17, FEM1B, C15orf61, IQCH-AS1, IQCH, ITGA11, IL21R-AS1, GTF3C1, MEGF11, IL4R, SMAD6, LCTL, ZWILCH, OR9Q2, ANP32A, AAGAB, ABCC6P2, SMAD3, GLCE, ARHGAP17, LOC285074, RBBP6, CHP2, ERN2,
PLK1, DCTN5, UBFD1, NDUFAB1, OR10W1, PALB2, OR1S2, OR1S1, IL21R, OR10Q1, THAP10, LARP6, CALML4, FLJ21408, LOC100190986, NPIPB3, NPIPA1, SMG1P3, SLC7A5P2, SKOR1, EARS2, GGA2, CLN6, TNRC6A, SLC5A11,
NRXN1, COG7, DNAAF10, PNO1, CACNG3, USP31, HS3ST2, SCNN1B, GSG1L, KDM8, NSMCE1, PIAS1, MAP2K5, PRCP, NOMO1, SCLT1, FAM227B, EMSY, BMP10, ARHGAP25, C1D, PROKR1, CNRIP1, PLEK, PPP3R1,
SCNN1G, FBXO48, OR5M10, TENM4, FAM181B, ANKRD42, PCF11, DDIAS, SNORA70E, RAB30-DT, LYRM1, LRRC32, DUSP11, C2orf78, STAMBP, TPRKB, ACTG2, DGUOK, MTHFD2, TET3, BOLA3-DT, BOLA3, MOB1A, HACD3, NFU1,
LOC100133920, SNORA36C, GFPT1, HS3ST4, C16orf82, HK2, SEMA4F, TACR1, LBX2, TLX2, LBX2-AS1, PCGF1, WBP1, MRPL53, TTC31, MOGS, CCDC142, DQX1, POLE4, WDR54, RTKN, INO80B-WBP1, INO80B, C2orf81, GKN2,
MIR3126, PVT1, EGR4, RAB11FIP5, ETAA1, DOK1, M1AP, MEIS1-AS3, MIR4778, CYTOR, NARS2, CT62, LRRC49, LDAF1, ZP2, HTRA2, LOXL3, AUP1, ABCA15P, ANKS4B, CRYM, THUMPD1, RAB30, DNAH3, ANTXR1,
MIR5000, SLC4A5, DCTN1-AS1, DCTN1, GKN1, CCT7, FBXO41, EMX1, PRADC1, NOTO, SMYD5, LOC644838, SPR, DYSF, ZNF638, IGSF6, METTL9, TSKU, MYO7A, GDPD4, CAPN5, OMP, B3GNT6, GUCY2EP, DCUN1D3,
SNRNP27, MIR1204, AAK1, EVA1A, LOC81691, TGFA, ALMS1, UBE2L6, ANKRD53, CD207, TEX261, OR7E91P, CLEC4F, FIGLA, ATP6V1B1, SMTNL1, PRKCB, SFXN5, NAT8, GP2, UMOD, PDILT, CYP26B1, SNX29P1, ACSM3,
ERI2, MXD1, ASPRV1, CDR2, AQP11, CLNS1A, VAX2, PDZD9, UQCRC2, UACA, ACER3, ARL6IP1, RPS15A, ADD2, KATNIP, MPHOSPH10, PAIP2B, PAK1, MOSMO, VWA3A, EEF2K, USP35, AAMDC, RSF1, GMCL1,
PCYOX1, SNRPG, TIMCC, TIA1, GCFC2, SMG1, GPR139, ACSM1, GDE1, HCN4, EHD3, XDH, TMC5, APLF, CAPN13, THRSP, NDUFC2-KCTD14, ALG8, NDUFC2, KCTD14, KCTD21, GAB2, TMC7, COQ7, CLEC19A,
ACSM5, KNOP1, LINC00309, TRMT61B, PCBP1, INTS4, UGP2, SERTAD2, LOC339807, ACTR2, OTOA, CCP110, SNAR-H, TAS2R46, ITPRIPL2, ACSM2A, NEO1, SLC1A4, LOC400958, VPS35L, CEP68, PCBP1-AS1, SPRED2, REC114, OTX1,
DBIL5P2, LOC100132215, NPTN, MYADML, CD276, INSYN1, TBC1D21, VPS54, RRN3P1, SYT17, LGALSL, MYC, C2orf42, MDH1, TMEM17, MIR4434, AFTPH, RAB1A, GPRC5B, CAPN14, FAM161A, CCT4, MIR5192, GALNT14, ACSM2B,
MEIS1, BCYRN1, NBPF11, ADPGK-AS1, HIGD2B, ANXA4, B3GNT2, LOC100505716, FOSL2, LOXL1, LOXL1-AS1, TSLIG3A, WDPCP, OR5J2, PPP1CB, LINC01816, MIR4263, PCARE, BABAM2-AS1, DPY30, COMMD1, CYFIP1, NLRC4, YIPF4, SLC30A6,
SRD5A2, MIR4765, DNMT3A, BBS4, ADPGK, SPDYA, IQCK, LOC100271832, CLIP4, POLR3E, NT5C1B-RDH14, NT5C1B, RDH14, MSGN1, PLB1, OR8H3, MIR4472-2, CCDC121, NAGK, MRPL19, SPAST, LOC645949, XPO1, KCNS3, RBKS,
MRPL33, EXOC6B, HEXA-AS1, SUPT7L, SPMIP9, EIF2AK3, KDM3A, RASGRP3, MIR1301, MIR4757, OSR1, GTF3C2-AS1, NAT8B, TOGARAM2, EIF2B4, SLC35F6, CENPA, LBH, MAP1LC3B2, EHBP1, TTC27, REG1B, REG3G, LINC00173, TUBGCP5,
RAD51AP2, YPEL5, SMC6, VSNL1, GEN1, OR8J3, OR8K5, KIR2DL1, GPN1, FOXI3, LOC283683, RPIA, ANKRD36BP2, PEX13, SNORA70B, NIPA2, CHMP3, SLC4A1AP, VRK2, POMC, TPSG1, CACNA1H, MIR4436A, LINC00486, TCF23,
PRR30, CGREF1, PREB, ABHD1, SLC30A3, DNAJC5G, UCN, MPV17, TRIM54, GTF3C2, CIB4, CIMIP2C, OST4, KCNK3, SLC5A6, TMEM214, MAPRE3, AGBL5, DTNB, TMEM202, TPSB2, TPSAB1, BAIAP3, TSR3, GNPTG,
UBE2I, TPSD1, MED13L, MIR630, HEXA, SPATA31H1, C1QTNF8, ZNF512, LOC728323, FAM238C, LOC100288911, REG1A, LOC90784, OR5AK2, FANCL, NIPA1, MRPL35, MIR4779, PUS10, LOC339803, DEMA1, SANBR, BABAM2, ATRAID, RNF103,
SNX17, LINC01122, SSTR5, SSTR5-AS1, FEZ2, LOC1720, LINC00954, TTC32, GPATCH11, HEATR5B, ARIH1, CDC42EP3, EMILIN1, KHK, REL-DT, REL, PAPOLG, KIF3C, MYO9A, CRAMP1, OTOF, BCL11A, ASXL2, SOX8, UNKL,
STRN, VIT, LMF1, THNSL2, SNORD94, CELF6, PKM, NOMO2, PARP6, IFT172, NRBP1, GCKR, KRTCAP3, FNDC4, CD8A, NR2E3, CD8B, LRRTM1, KCNF1, SENP8, CYP1B1, APOB, IMMT, ST3GAL5, DPYSL5,
WHAMMP3, AHSA2P, CAD, ZNF513, FTH1P3, PPM1G, MIR4429, FLJ33534, SLC66A3, CIMIP5, SNORD92, NPIPB5, CENPO, PTRHD1

Low copy number (439):
APOD, PKD2L1, MPP1, IGSF21, ZNF488, PREP, ATG5, TTC41P, COL6A5, LSM8, TNS1, PALM2AKAP2, LOC646736, MRPL44, SERPINE2, H3P6, PRDM1, SDHAP2, MIR4465, NMBR, TAAR3P, TAAR5, SNORD101, SLC18B1, SNORA33,
SNORD100, RPS12, STX7, LINC00326, VNN3P, VNN2, MIR3662, TAAR6, TAAR8, MTFR2, BCLAF1, LINC01312, TCF21, NHSL1-AS1, CCDC28A, CITED2, MIR3668, LOC645434, LOC100132735, ADAT2, PEX3, FUCA2, HYMAI, SF3B5, LOC285740,
VTA1, LTV1, MTRES1, MGAT5, FABP7, SMPDL3A, CLVS2, RNF217-AS1, C6orf58, RSPO3, MTCL3, KIAA0408, RNF146, HEY2, HDDC2, LOC643623, HINT3, TRMT11, MIR5702, CENPW, ZC2HC1B, ZSCAN30, ZNF397, SLC19A3, MIR5703,
CCL20, TM4SF20, LINC01010, POPDC3, LIN28B-AS1, TAAR9, WDFY1, SCG2, AP1S3, MIR4439, CUL3, ABRACL, REPS1, TAAR2, TAAR1, VNN1, SLC35D3, IL22RA2, OLIG3, LOC100130476, PBOV1, ALDH8A1, SLC2A12, HMGA1P7, LOC100507462,
ANO4, LINC01277, QRSL1, ADGRG6, CRYBG1, GJA1, SERINC1, RNF217, MIR3692, ECHDC1, MFF, COL4A3, IRS1, PLAGL1, SLC19A4P, SERAC1, GTF2H5, NHEG1, POPDC1-AS1, LIN28B, HACE1, SNX9, LINC01013, DIRC3, HECA,
ECT2L, TNFAIP3, PERP, MIR3145, HEBP2, RAB32, KATNBL1P6, MYCT1, FBXO5, MTRF1L, VIP, AHI1-DT, MYB, DCPH1, RMND1, ZBTB2, AKAP12, ULBP3, RAET1E, RAET1G, ULBP2, ULBP1, RAET1K, LRP11, MAS1,
STX11, BEND3, RTN4IP1, PHACTR2, CLDN20, TFB1M, NOX3, HSF2, MIR4466, HBS1L, IYD, RHBDD1, TMEM244, ARHGAP18, RFPL4B, FAM229B, CCN6, TUBE1, SYNJ2-IT1, AGFG1, DAW1, AMD1, GTF3C6, RPF2, SLC60A2,
TRAF3IP2-AS1, TRAF3IP2, DDO, SLC22A16, AIRN, LOC729603, GPR6, EPM2A, SEC63, LOC153910, NYAP2, SMLR1, FAM124B, PDSS2, IL20RA, MRPL18, SNORA29, PNLDC1, SNORA20, TCP1, ACAT2, LOC100129518, ARFGEF3, CCN2, ARG1,
CTAGE9, OR2A4, ENPP1, PDE7B, TBPL1, AHI1, LOC100128176, NUP43, PPIL4, RAET1E-AS1, RAET1L, KDM5D, TMEM242, CNKSR3, MIR3918, DYNLT1, OSTCP1, SYTL3, DOCK10, FBXO30, LAMA4, GSTM2P1, SLC16A10, CDK19, REV3L,
PEX7, TRIP12, CDC40, ZBTB24, SMPD2, MICAL1, CD164, PPIL6, NR2E1, OSTM1, SESN1, CEP57L1, LOC285762, CD244, WTAP, SLC22A1, LINC00222, SPHKAP, TMEM181, MED23, ENPP3, RGS17, ADGB, PCMT1, KATNA1,
ZC3H12D, SUMO4, GINM1, PLLP, LPAL2, SLC22A3, HS3ST5, STXBP5, VAT1L, TIAM2, SOD2, LOC100422737, LOC100287632, THEMIS, BRD7P3, TPD52L1, VGLL2, RFX6, PLN, NUS1, TAGAP, EZR, TBC1D32, ASF1A, LOC100507557,
SYNJ2, HIVEP2, LINC01098, IGF2R, SNX3, CCDC162P, ARMC2, NHSL1, CCBE1, CCDC170, TAB2, AGPAT4-IT1, PLG, AGPAT4, COL10A1, KPNA5, FAM162B, GPRC6A, ZUP1, RSPH4A, NT5DC1, TSPYL4, CALHM6, RSPH3, CALHM5,
MCM9, COL4A4, SAMD3, SAMD5, POPDC1, ST6GAL1, METTL24, GRM1, AKAP7, AK9, IFNGR1, FIG4, FOXO3, SLC22A2, UST, MROCKI, MARCKS, HDAC2, MAP3K4, MAN1A1, MIR548B, SCAF8, B3GAT2, RWDD1, TSPYL1,
FNDC1, TPI1P3, CALHM4, MAP3K5, EPB41L2, FRK, LINC02901, FYN, OR4D6, AFG1L, ESR1, L3MBTL3, PLEKHG1, OPRM1, FAM184A, GOPC, DCBLD1, TRAPPC3L, WASF1, LINC00602, TBP, PDCD2, PSMB1, DNER, EYA4,
TULP4, AIG1, TBXT, CAHM, LOC154449, MIR4644, DLL1, FAM120B, SFT2D1, PRR18, LOC100289495, MPC1, MIR1913, SHPRH, UTRN, RNASET2, IPCEF1, DKFZp451B082, LATS1, MAP7, PHF10, C6orf120, DYNLT2, ERMARD, MIR3939,
RPS6KA2-IT1, THBS2, DSE, PPP1R14C, GPR31, PKIB, COL26A1, PACRG-AS1, LINC00242, CASC15, LPA, SLC35F1, DACT2, LINC00473, C6orf118, LAMA2, AFDN-DT, CEP43, AFDN, PID1, GYG2, TCP10L3, HGC6.3, LINC00574, ARID1B,
TCP10L2, SOBP, LINC02880, KIF25, ROS1, ZDHHC14, SCML4, TTLL2, CEP85L, CCR6, TMEM200A, PDE10A, FRMD1, HLA-DRB6, TXLNB, WDR27, SEC22B, STXBP5-AS1, GAS7, SGK1, TRDN, QKI, PTPRK, IL1RAPL1, SASH1,
NME7, UNC93A, LINC02249, LINC01558, RAB3C, XYLT1, PTPRN2, PUS7, MTHFD1L, SYNE1, EDAR, GRIK2, CHRFAM7A, MOXD1
